Organism: Mus musculus
Source: Enrichr library Azimuth 2023
Set type: marker genes of a cell type
Resource: https://azimuth.hubmapconsortium.org/

Genes (9):
Slit3 Dscaml1 Lrrtm4 Dab1 Camk2a Cnksr2 Lingo2 Rgs6 Cracdl

Gene list: Mouse Motor Cortex-cross-species cluster-Layer 2-3 Glutamatergic Neuron, Intratelencephalon-Projecting
